Organism: Mus musculus
Source: Alliance of Genome Resources curated wild-type expression
Aspect: anatomical structure

Genes expressed here (3):
- Plp1 (proteolipid protein (myelin) 1): (TS16, RNA in situ) PMID:1737990
- Sall1 (spalt like transcription factor 1): (TS16, RNA in situ) PMID:11231076
- Sall3 (spalt like transcription factor 3): (TS16, RNA in situ) PMID:11231076

Structure: glossopharyngeal-vagus ganglion complex
Identifier: EMAPA:16796
Parent terms: is a cranial ganglion
